Organism: Homo sapiens
Source: Enrichr library Jensen COMPARTMENTS
Set type: proteins located in a subcellular compartment
Resource: http://compartments.jensenlab.org/

Genes (121):
IL17F, TRAF3, PAQR5, CSF2, ITGA4, CD7, IL1B, ITGA1, SCD5, ITGB1, NPTN, B3GAT1, NFKB2, NBEAL2, CD19, SLC35B2, SLC2A12, MYB, IL3, SELL, CCR10, FAS, UNC13D, CD22, VCAM1,
FCER1A, CD3G, SATB1, CABIN1, CELSR2, BIRC6, SPOP, IL2RG, CD48, CD40LG, ACE, CD58, IL2RB, CD44, B2M, CD5, PDLIM4, HIVEP1, RAG1, MINK1, NFKBIA, TNFRSF8, IL6, FGR, ITGAL,
CD2, TNF, STAT5B, ITGAM, SLC2A8, NCAM1, IL2RA, CD69, IL4R, FCER2, JPX, IL6R, CD86, MYC, SON, FCGR3A, NKG7, FCGR3B, CD28, TSPAN4, ITGB7, KLRB1, FOXP3, CD8A, CR2,
AFF2, SNORD1A, PTPRC, RBM17, ACTL7B, STAC, IL16, JAK3, SEZ6L2, MUCL3, JAK1, STAT5A, RHEBL1, TFRC, FER, REL, TF, IL9, LCK, TAAR1, JUN, LAMP1, CD4, PREB, DPP4,
SELE, FOS, RNASE3, MME, PAQR8, CRP, CD38, NFKB1, IL10, ICAM1, THY1, IL2, PIGT, IL4, IFNG, EPOR, IL7, IL15, OAT, CNDP2, SLC3A2

Gene set: interleukin-2 receptor complex
